Transcription factor: ZNF783 (zinc finger protein 783)
Species: Homo sapiens
Database: ChEA3 tissue library, upper GI
Content: genes co-expressed with the factor in samples of this tissue

Co-expressed genes (300):
HAUS6P1, GJD3, GUCA1B, CYP2D8P, LGMNP1, MPRIPP1, P2RY12, ACTN4P1, RP11-173E2.1, FSHR, SPATA31F1, RAP2CP1, OR13D1, NUS1P3, AC104131.1, RHOQP3, RPS13P2, HNRNPLP2, AP000563.2, RP11-805F19.4, HMGN2P3, NRGN, FAM120A2P, RCC2P4, SERPINA5,
FOXO3B, RP11-295B17.6, ABHD6, RP11-101E3.5, RP11-665C16.9, RP11-295K3.1, SYNE3, TMEM63C, F8A2, CD5, EEF1A1P38, VIT, PCDHGA7, MTCO1P12, FPR3, KCNMB3P1, ENO1P4, PLXNA4, PPP1R16B, ANO2, MTND4LP30, TRIM39, RAX2, RPS4XP22, AC255361.1,
KBTBD4, IL6R, DOCK4, NR2C2, RP11-514O12.4, ZIC2, ZNF248, STK35, DDX42, AKAP3, CTD-2547L16.3, CTD-2207O23.12, CTD-2545G14.7, FBXO31, SETD1B, DOCK6, PLA2G5, SVIL2P, GGT1, AOC4P, ZNF429, SPATA21, PC, TESK1, SLC36A1,
ZFYVE9, KB-67B5.12, AC090498.1, NDUFA9P1, EEF1A1P14, CRTAC1, HNRNPA1P12, CTD-2319I12.10, MED14, NBPF10, LHX6, LIMS2, FAM86GP, MARCO, YY1AP1, RP11-47G4.1, CTD-2533K21.1, ARHGAP44, FZD4, TRAF3, ABCB7, LAMTOR5P1, RP4-728D4.3, AXL, UGT2B10,
SERBP1P1, CHN2, RPS7P15, VPS26C, RPL11P5, RP11-548K23.11, GPR143, RP3-522D1.2, PTPRS, CTNS, RP11-887P2.3, UBE2L5, SENP6, MTND5P11, ZNF705A, MRC1, TOGARAM1, HTT, MGAT4B, TACR1, PI4KB, RPL21P133, LRRC37A17P, TSPAN11, NTN5,
RBM28, GNPTAB, STAT5B, RP11-365D9.1, IGSF9B, HPS6, RAPGEF5, NUAK1, SPSB1, EIF4EBP2, SHANK3, RABGGTB, UBE4B, RP11-44F21.4, PCMTD1P2, CNOT3, RPL34P26, RP3-403A15.1, AC110615.1, KSR1, NEU3, NACC2, DOCK1, ESCO1, WDR55,
TNIP2, RP3-405J10.5, IRS2, ZCCHC14, IGF2R, SNX19, CLCN7, ATP5PDP4, SLC6A8, SPSB4, MALRD1, DUXAP7, PLB1, ATP6V1B2, SH3RF2, RPS10P28, MTND5P12, ZNF768, RPL23AP55, UVSSA, SOHLH2, PAOX, TGFBR3, ZXDA, RBMX,
ZFYVE28, ST7, POR, GID4, ARGFX, TNXA, CCN5, RAPH1, CNNM4, STX17, CABLES1, MUS81, NOP53, FAM81A, AL132640.1, NOP56P2, SNRPCP13, TENT2, GALNT15, ZNF785, ITLN1, RPS11P5, DDX53, RPL23A, AC024592.12,
CD248, GOLGA6L10, SAC3D1, POLN, UBA52P8, ALDOB, PHRF1, RP11-341N2.5, BLTP2, ALOX5AP, RP3-399J4.2, RPUSD1, RP11-29H23.5, CH17-64J14.4, TLR8, ABLIM2, RMDN2, ZHX2, COL26A1, APBB1IP, RPL30P4, WFDC2, PKD1P5, ATG2A, RBPMS2,
FBXL13, GLYR1, PEX3, ANKFY1, CREB3L3, HOXB4, ATG16L2, CH17-164J11.1, PLEKHB1, PRR5L, PKP4, RP11-212P7.1, PAXBP1, ZNF212, RP11-392P7.1, NSD1, HIRA, KCNAB1, QARS, RPL7P50, FAM219A, SINHCAFP2, MAPDA, MSRB1, SBNO2,
CC2D1B, LMBRD1, NRF1, FSTL4, AC004556.1, SHISAL1, PDE7A, GIMAP8, BCL9L, WDR25, CASQ2, TEAD4, HS6ST1P1, SSH2, LLGL1, RADX, SHC3, RP11-490H24.5, RPL30P12, CD163, USP24, RAB11FIP1, DDX39B, TGFBR1, PRG4,
EEF1A1P5, H2BC12L, LYN, PLXNA2, RP11-256K7.1, DOCK9, RPS27P27, CCNT1, RP11-756P10.3, KLHL27, ERF, NADK, ADAM15, RBP2, ITGAV, EPSTI1, PACS2, ANKS6, ASAP3, PHF24, SIX5, ALOX5, OR7E29P, ATOSB, SLC25A28
